# T cell activation

Organism: Canis lupus familiaris
Source: Gene Ontology annotations
Aspect: biological process
Evidence codes: IBA biological aspect of ancestor; IEA electronic annotation

The change in morphology and behavior of a mature or immature T cell resulting from exposure to a mitogen, cytokine, chemokine, cellular ligand, or an antigen for which it is specific.

Genes annotated directly (3):
- HSH2D (hematopoietic SH2 domain containing): involved in, IBA
- HSPD1 (heat shock protein family D (Hsp60) member 1): involved in, IBA
- SH2D2A (SH2 domain containing 2A): involved in, IBA

Genes annotated directly: involved in, IEA (21):
- ZAP70 (zeta chain of T cell receptor associated protein kinase 70)
- PECAM1 (platelet and endothelial cell adhesion molecule 1)
- A0A8I3Q4C9
- CD8A (CD8 subunit alpha)
- RAB29 (RAB29, member RAS oncogene family)
- SOS1 (SOS Ras/Rac guanine nucleotide exchange factor 1)
- SLA2 (Src like adaptor 2)
- NCK1 (NCK adaptor protein 1)
- NOC4L (nucleolar complex associated 4 homolog)
- LCK (LCK proto-oncogene, Src family tyrosine kinase)
- TRAF3IP2 (TRAF3 interacting protein 2)
- CD27 (CD27 molecule)
- CUL4A (cullin 4A)
- NLRC3 (NLR family CARD domain containing 3)
- GJA1 (gap junction protein alpha 1)
- DCAF12 (DDB1 and CUL4 associated factor 12)
- FOXP3 (forkhead box P3)
- CD84 (CD84 molecule)
- TRAF2 (TNF receptor associated factor 2)
- CD86 (CD86 molecule)
- ITK (IL2 inducible T cell kinase)

Genes annotated directly: involved in, IBA; IEA (8):
- ADA (adenosine deaminase)
- CD28 (CD28 molecule)
- CD70 (CD70 molecule)
- LY9 (lymphocyte antigen 9)
- RASGRP1 (RAS guanyl releasing protein 1)
- SLAMF7 (SLAM family member 7)
- SLAMF9 (SLAM family member 9)
- TREML2 (triggering receptor expressed on myeloid cells like 2)

Further genes annotated to more specific terms (91):
CCL21, TBX21, CD4, BAG6, ZBTB7B, MTOR, TNFSF8, CRTAM, ENTPD7, ITGAL, LOC100683045, LEPR, STAT4, LOC119876809, SEMA4A, JAG2, AP3B1, TOX, LMBR1L, RSAD2, SPI1, LOC100683567, ATF2, IL6, TNFSF18,
INS, STXBP2, BATF, PRR7, CDH26, GLI3, SEMA6D, LOC100686162, ZFP36L1, KIT, NFKBIZ, A0A8I3P6P0, THEMIS, SOX4, KAT7, FCER1G, ICAM3, RHOH, PDP2, EBI3, CCR7, ANXA1, ZBTB46, DLL4, CCL19,
STX11, SCART1, IKZF3, CD3E, STOML2, LOC611406, CD74, ICOS, O97945, FOXN1, SNAP23, USP44, CTPS1, PTPRC, CTSV, IL12B, RAG1, IFNA5, LFNG, LEP, EOMES, ASCL2, F2RL1, CLEC2B, CHD7,
FADD, NCR3, HMGB1, IL21, TMEM98, CD3G, CD3D, MEN1, GPR183, P81255, PLXNA1, AIRE, TGFB1, TREM2, GATA3, KMT2A

Identifier: GO:0042110
Synonyms: T lymphocyte activation; T-cell activation; T-lymphocyte activation
Parent terms: is a lymphocyte activation
Child terms with annotated genes: establishment of T cell polarity (4); T cell activation involved in immune response (35); T cell differentiation (69); T cell proliferation (8); gamma-delta T cell activation (2); alpha-beta T cell activation (38)
